Transcription factor: CENPB (centromere protein B)
Species: Homo sapiens
Database: DoRothEA, low-confidence levels D and E
Confidence scale: A (highest, curated) to E (lowest, predicted from motifs or co-expression)

Confidence E, positive mode of regulation (398):
MARCHF7, PRCC, SIRT1, RGS10, EIF3B, RASA4B, ZNF326, TBC1D25, ATP6V1B2, COL21A1, ELOVL6, CDC25B, SETD3, CNOT10, ABTB1, GPN3, FBXL8, IRF8, TMEM176A, TRPM7, AMMECR1L, AP3B2, PYCR3, GATA2, SRCAP,
CRYGN, MBD2, TMCC2, SASS6, SLC25A29, ASXL3, SEMA4B, PARP3, PDE8B, EAF1, DCLK2, PTOV1, CHEK2, ZNF251, RIC8A, BAZ2B, GDAP2, RNPS1, SLC71A2, TMEM237, ETFRF1, ECHS1, JKAMP, CNOT8, HSPA8,
DHX30, PCBP3, SPINT1, TTC3, ATP4A, FAM156A, CNTROB, SPG7, GRAMD1A, TEX264, CYP24A1, BLOC1S6, RAB3IP, TMEM143, ZNF142, GRM6, HS6ST2, STAU1, HELZ2, GNAZ, SLC25A22, ZBTB35, GTPBP10, ZNF764, ABL1,
EPHX4, RETREG1, MAP3K8, ZNF284, XRN2, CREG1, C1orf174, RANBP1, PBX3, PABIR1, CHRNA4, TMEM231, ASH2L, PHYHIPL, ZNF700, WDR86, DPP10, ZFR2, C1orf94, UBR7, NMNAT3, CLCA1, DNAI7, PAX2, ARHGAP17,
PPP1R26, NTAN1, TNIK, ISYNA1, TP53INP1, ZNF214, ATMIN, ERCC6L2, SYNGR1, RUSC1, TNK2, ACKR2, CFAP97, ANKAR, SNRPD1, DUSP14, ZNF235, C1orf52, SEC14L1, HDAC5, LACTB, RACGAP1, MAGEB10, LMNTD2, TSC22D1,
ELOB, LGR6, CA8, EEA1, DENND4B, EBF3, LHX9, WDR7, FAM156B, TIRAP, TGS1, PTPN21, AGL, FBXO6, MED15, DUS1L, INO80E, CUL4A, COMMD3, ZNF543, INS-IGF2, EEF1AKMT2, ZNF84, LHX6, HEXIM2,
TSEN34, MAPT, HDGF, TCEA2, BCS1L, XPO7, KCTD15, ACO1, ZNF783, RASSF7, PRDM12, EMX2, MGAT3, TRMT2A, STOM, THOC1, TXNL1, FOXN4, EYA3, TMEM91, NABP2, LPCAT1, MAPRE2, NFIC, SUOX,
FAM216A, BRIX1, WDTC1, ATP6V1F, KLF12, ZNF354A, MLLT10, PPP1R13B, LSP1, GON7, RASA4, DTWD2, ME3, POLR2K, OTX1, GALK2, HOXA11, COPS2, PKD2L2, SLC25A20, NLRP12, GRK2, TMEM179, KANK1, FGF12,
AFF2, MAPK8IP1, LONRF2, ZNF222, SLC66A1LP, SPA17, BBC3, RSRC2, TBXT, ZNF763, ETV3, YAP1, MT1H, HS3ST1, FTMT, SHBG, CFAP418, PIGP, BOP1, SYT3, STX1B, COPS9, MED13, ARIH2, TMEM50A,
ACSL5, SEC24C, PRC1, HPF1, RAB3C, KCNG2, FEZF2, PHOX2A, ORMDL2, TAF7L, DEPDC5, HIGD1A, TOPORS, SPATA4, TBC1D30, MCMDC2, BCL2L1, DNAJA2, PAPSS1, PCF11, SDK2, RSRP1, CNBP, TJP2, BCKDHA,
TBX5, ARHGEF10, MTG1, IFFO2, KLHL26, FOXN2, SPATA8, ZFYVE21, CA5A, ZNF605, EVA1A, CDCA5, CD8A, DROSHA, CDPF1, FAM110B, DCAF15, LMO4, SETD1A, CXCR4, SLC35D2, TNIP1, IDI1, RYK, TAB1,
SLC22A23, IGDCC4, ZNF439, SYNJ2, CYFIP1, GOLGA4, NRAS, ZSCAN23, ARHGAP10, PCNA, CPPED1, NRXN2, FYN, ZFP91, CD244, CEP192, EFHD1, HNRNPA3, SENP7, CTDSPL2, PCID2, ZNRD2, CPAMD8, NTM, TELO2,
S100A6, LZTS2, MAGEA4, SLC5A1, SLC16A6, CPSF7, SOX12, CEP112, ATXN7L1, ZFAND3, ALAS1, ELMO2, PELI3, CMTM6, TLX2, KRT15, CDYL, RAB11FIP4, INSIG1, DENND5B, SOX15, HNRNPC, AGAP3, USP54, PAQR9,
ABR, PRKG2, ANKRD28, SYNGR4, TRADD, IFT88, FAM78B, ARF3, ZFP42, DAB2IP, SOWAHD, NPHP3, GPBP1, HSF1, BNIP3, COLEC11, CNOT11, FZD10, MPC2, TRMT13, ADARB2, ZNF480, SARNP, DDX17, MIA2,
KNTC1, MGMT, LPXN, LLGL2, USP39, BARX1, ICAM5, GGT7, RNASEH2A, ZNF608, ELMO1, LOXHD1, EDA, ROR1, NLRP14, PRDM16, ZNF165, CIZ1, TRIOBP, CEMIP2, MBOAT7, FKBP2, IGF2, STX5, SHANK3,
C19orf53, WNT5A, ZNF281, CENPT, SLC26A10P, HSCB, PLA2G15, CDH15, TAPBP, CYP4F3, SMCR8, ESRRA, WDR37, COMMD3-BMI1, RIPOR3, ZNF517, LHX5, METTL6, LHX3, ERAS, DCAF6, CCNK, JAK1
